AGO3 (Homo sapiens): relations recorded in MSigDB transcription factor motif sets

AGO3 has its expression controlled by HLF; NFIL3; SP3.